Gene list: PMC8355128-41598 2021 95695 MOESM1 ESM.xlsx-Table S5-Supplementary Table S5 List Of The Protein Precursors Which Were Found Only In CRS When Comparing With HF And CKD TWIST1
Species: Homo sapiens
Database: Enrichr library Rummagene transcription factors
Study: PMC8355128
Set type: gene sets mined from supplementary tables of open-access papers
Resource: https://rummagene.com/

Genes (26):
COL13A1, COL7A1, SAA2, SECTM1, VGF, COL6A5, SAA1, ATG12, COL4A4, IRF6, HUWE1, KRT1, PIGR, CD14, SHANK1, FAT4, ROBO1, UBAP1L, COL26A1, COL4A2, CFAP74, CDH1, AZGP1, COL8A1, IGF2,
MMP24
